peptidyl-threonine phosphorylation
Danio rerio, Gene Ontology annotations

The phosphorylation of peptidyl-threonine to form peptidyl-O-phospho-L-threonine.

Identifier: GO:0018107
Parent terms: is a protein phosphorylation
Aspect: biological process
Evidence codes: IDA direct assay

Genes annotated directly (1):
- nlk2 (nemo-like kinase, type 2): acts upstream of or within, IDA PMID:22373574
